profound
Homo sapiens, Harmonizome dataset GeneRIF Biological Term Annotations

Set type: biological term
Association: gene-biological term associations from literature-supported statements describing functions of genes
Measurement: association by literature curation

Genes (221):
ABCA4, ADARB1, ADH1C, ADIPOQ, ADORA2B, ADRA1B, AGRP, AIPL1, AKT1, AP4E1, APEX1, APOE, APP, ATP6V0D1, BACE1, BCAR1, BDNF, BIRC5, BRCA1, BTD, C9orf72, CACNA1A, CAVIN3, CCL2, CCR5,
CD14, CD34, CD47, CD7, CD82, CDH1, CDKL5, CDKN1B, CDKN2A, CERK, CETP, CFTR, CHGA, CHI3L1, CLDN3, CLOCK, CMA1, CNR1, CORO1A, CPB2, CREBZF, CRP, CSF2, CXCL12, CXCR4,
CYP2D6, CYP3A4, CYP3A5, DBH, DBNL, DNM2, DNMT3A, DPYD, EGFR, EIF2AK3, ENPP2, EPB41L2, ERBB2, ERBB3, ERCC1, ESR1, EXT2, F12, F2, F2R, FBXW7, FGF23, FGFR3, FKBP1A, FKBP1B,
FLG, FOLR1, FOXO1, FTO, FZD8, GABRA4, GCK, GCKR, GFRA1, GJB2, GJB6, GNRH1, GPX1, GSTA4, GYS1, HLA-A, HLA-B, HLA-C, HLA-DRB1, HOXB13, HRAS, HSPD1, HTR2C, HTT, IAPP,
ICAM1, IGF1, IGFBP1, IKZF1, IL10, IL18, IL1R2, IL21, IL23R, IL24, IL27, INS, IRS1, KCNH2, KCNQ1, KDM1A, KIR2DS2, KIR2DS5, KISS1R, KLK1, KNG1, LCAT, LEAP2, LEPR, LGALS3,
LIPC, LRP5, LRTOMT, MAPT, MCL1, MECP2, MIR142, MIR21, MPL, MRRF, MRTFA, MTOR, MYL2, MYO6, NANOG, NKX2-5, NLGN4X, NPHS2, NR3C1, OPTN, OTOF, PCSK9, PDCD4, PDE4A, PDIA4,
PDIA6, PGR, PKD1, PKD2, PLAT, PNP, POU1F1, POU3F4, POU5F1, PRKCA, PRKCZ, PRKDC, PRNP, PRPF19, PSEN1, PTHLH, PTK2, PTPN1, PTTG1, PTTG1IP, PURA, PXN, RBP4, RETN, RFT1,
RS1, RYR2, SCN2A, SLC16A1, SLC22A2, SLC26A4, SLC4A1, SLC5A5, SLU7, SMAD4, SNCA, SOD1, SOD3, SOX2, SPP1, STAT3, STMN1, STXBP2, TACR1, TACR2, TFF1, TFR2, TGFB1, THBS1, TLR4,
TLR7, TNF, TNFRSF11B, TNFSF11, TNFSF13B, TOR1B, TP53, TRA, TRAF2, TSHR, TTR, TUBG1, UBC, UCP2, UMOD, VASP, VCP, VN1R17P, WT1, ZBTB34, ZNF217
